Organism: Danio rerio
Source: Gene Ontology annotations
Aspect: biological process
Evidence codes: IBA biological aspect of ancestor; IEA electronic annotation

Genes annotated directly (2):
- slc66a1 (solute carrier family 66 member 1): involved in, IBA; IEA
- tmem44 (transmembrane protein 44): involved in, IBA

GO term: intracellular amino acid homeostasis
A homeostatic process involved in the maintenance of a steady state level of amino acids within a cell.
Identifier: GO:0080144
Synonyms: cellular amino acid homeostasis
Parent terms: is a intracellular chemical homeostasis
